# fibroblast

Organism: Homo sapiens
Source: Harmonizome dataset TISSUES Curated Tissue Protein Expression Evidence Scores
Set type: tissue
Association: protein-tissue associations by integrating evidence from manual literature curation
Measurement: association by literature curation

A connective-tissue cell of mesenchymal origin that secretes proteins and especially molecular collagen from which the extracellular fibrillar matrix of connective tissue forms. (BRENDA Tissue and Enzyme Source Ontology, BTO_0000452)

Genes (254):
SLC35A2, RPL7, PPP2CA, PAPPA, SDC2, KDM5C, PCM1, TPM4, UQCRB, NR3C1, ST7, SDHB, TUBB4B, PPP2R2A, FPGS, GALNT14, GOLT1B, TRIO, NEDD8, IL24, PTPN13, TOMM20, C1QBP, HGF, BMPR2,
EEF1D, TUBB, SERPINF1, FAIM2, PPP2CB, PEX26, CXCL12, TMED4, SERPINH1, MFAP3, PTP4A1, NFATC3, CANT1, TRIP11, GUSB, COL6A1, EEF1B2, PFDN5, NEU1, CRY1, CCL13, YJU2B, ASAH1, PLOD2, LGALS3BP,
INSR, SMPD1, OAZ1, COL6A3, IFNGR2, ITGA11, SLC3A2, TCF4, EIF3E, TFPI2, SCFD1, PSMD2, H3-3A, COL3A1, RPL11, PEDS1-UBE2V1, CFLAR, MMP3, VCAN, CC2D1A, SMC1A, RCAN2, SH3BP4, SDC1, PCCB,
GOLGA5, UQCRC1, SLC29A3, LY6K, SNRPN, CACNA1C, GLA, ATF4, IL6, ACAD8, ALDOA, ANXA7, HMGA2, SHC1, SLC35D4, CDK7, NEK9, SSX3, IGFBP6, KDELR1, TWF1, VEGFB, THBS2, ABR, AP3M1,
GALT, TNFAIP6, GAK, MMP1, SSX1, SLC35B2, FBLN2, SUMO1, H3-3B, GCLC, ATP7A, ATM, GTF2H5, TPM2, LOXL1, KAT5, HESX1, EIF4A1, ERCC2, CALD1, MOXD1, RET, XPA, CAT, NDST1,
GPHRB, CAD, RTN4, SFRP1, PTGS1, TINF2, AJAP1, ERCC4, HMGCS1, ITGA3, TPM1, PMP22, LGALS1, GABRB3, MTR, TNFRSF10C, STC1, HSPA5, PEDS1, EXOC4, NR4A2, COL16A1, PAN3, HSPG2, ZBTB7B,
AXL, PRRX2, ZDHHC13, RECK, F5, FSD1, PARP1, NADK, KLC3, HERPUD1, TNFRSF10D, MIB2, MAP1B, MBD1, HDAC3, ENPP1, PHF5A, LTBP2, ELN, PYCARD, PSME1, TNFRSF10B, PTP4A3, RAD17, NRAS,
ADAP1, EIF2S1, VTI1B, PLEKHG5, KDM2B, GPHRA, CCNG1, COL6A2, HPSE, FLNC, CCDC6, HR, FAP, HNRNPA1, SDC4, VPS72, UQCR11, AKR1C1, NBN, GPC1, GLTP, EIF5A, LTBP1, RBMS3, TBP,
MBTPS2, ARID5A, TMEM184B, FGFR1, DUT, CRELD1, ARHGAP1, GDF15, ZDHHC17, FBN1, AR, S100A6, NEU4, MTHFD1, MAVS, UCK2, BIN1, RAN, ZNF75D, CDC123, LAMC2, KRR1, LRRC8A, SNRPB, CRIPTO,
GPR162, PTK7, NDFIP2, APP, CHMP1A, USE1, TIPRL, CANX, MMP9, SHOX2, LAMP2, PIGC, RPL26, PARP2, ARL6IP5, NDFIP1, CHN1, TAGLN, CACNA1B, IL20RA, VOPP1, FERMT2, PPA2, VIM, ADI1,
CCKBR, IDO1, ABL1, GALC
